# PMC8272337-41065 2021 190 MOESM10 ESM.xlsx-Target Genes Down CDEmiRNAs-Target Genes

Organism: Homo sapiens
Source: Enrichr library Rummagene signatures
Set type: gene sets mined from supplementary tables of open-access papers
Resource: https://rummagene.com/

Labelled down (27):
AAGAB, AP2M1, ASCC2, ATP5F1B, ATP5F1C, CACNG2, CALM1, CCT7, CDC123, CDC37, CLPP, EIF3G, ENO1, FKRP, GNB2, GPI, IMPDH2, KIFAP3, MAP4K2, ME3, MRTO4, NDUFV1, NPDC1, PFKM, PRR3,
PYGB, RFWD3

Study: PMC8272337
